resistance to chemicals: decreased (succinic semialdehyde)
Saccharomyces cerevisiae S288C, Saccharomyces Genome Database phenotype annotations

Parent terms: is a resistance to chemicals: decreased

Genes whose perturbation gives this phenotype (1):
- UGA2 (succinate-semialdehyde dehydrogenase (NAD(P)(+))): null, classical genetics PMID:27037708
